Organism: Homo sapiens
Source: Harmonizome dataset Sanger Dependency Map Cancer Cell Line Proteomics
Set type: cell line
Association: gene-cell line associations by differential expression of genes across cell lines
Measurement: protein expression by mass spectrometry

Higher abundance (98):
- GLRX (glutaredoxin)
- CDK11B (cyclin dependent kinase 11B)
- MSH6 (mutS homolog 6)
- DCTPP1 (dCTP pyrophosphatase 1)
- PCBP1 (poly(rC) binding protein 1)
- RPRD1B (regulation of nuclear pre-mRNA domain containing 1B)
- RBBP4 (RB binding protein 4, chromatin remodeling factor)
- PIP5K1C (phosphatidylinositol-4-phosphate 5-kinase type 1 gamma)
- DIS3 (DIS3 exosome endoribonuclease and 3'-5' exoribonuclease)
- INPP5F (inositol polyphosphate-5-phosphatase F)
- SYNCRIP (synaptotagmin binding cytoplasmic RNA interacting protein)
- YWHAB (tyrosine 3-monooxygenase/tryptophan 5-monooxygenase activation protein beta)
- RUVBL1 (RuvB like AAA ATPase 1)
- ESD (esterase D)
- STK4 (serine/threonine kinase 4)
- PARP1 (poly(ADP-ribose) polymerase 1)
- GTF2F1 (general transcription factor IIF subunit 1)
- GLCCI1 (glucocorticoid induced 1)
- UCHL3 (ubiquitin C-terminal hydrolase L3)
- BCKDHB (branched chain keto acid dehydrogenase E1 subunit beta)
- LRRC57 (leucine rich repeat containing 57)
- UHRF1 (ubiquitin like with PHD and ring finger domains 1)
- INTS2 (integrator complex subunit 2)
- DDA1 (DET1 and DDB1 associated 1)
- CKS2 (CDC28 protein kinase regulatory subunit 2)
- KHSRP (KH-type splicing regulatory protein)
- GCFC2 (GC-rich sequence DNA-binding factor 2)
- SGPL1 (sphingosine-1-phosphate lyase 1)
- PSMB9 (proteasome 20S subunit beta 9)
- UBR7 (ubiquitin protein ligase E3 component n-recognin 7)
- UBL5 (ubiquitin like 5)
- COPD2
- RAD50 (RAD50 double strand break repair protein)
- CCDC73 (coiled-coil domain containing 73)
- REL (REL proto-oncogene, NF-kB subunit)
- HMGB1 (high mobility group box 1)
- SUGT1 (SGT1 assembly cochaperone of MIS12 kinetochore complex)
- SOD1 (superoxide dismutase 1)
- SERF2 (small EDRK-rich factor 2)
- ACYP1 (acylphosphatase 1)
- CENPH (centromere protein H)
- MSI2 (musashi RNA binding protein 2)
- RBM38 (RNA binding motif protein 38)
- HSPG2 (heparan sulfate proteoglycan 2)
- FKBP5 (FKBP prolyl isomerase 5)
- DCTN6 (dynactin subunit 6)
- CEL (carboxyl ester lipase)
- USF1 (upstream transcription factor 1)
- SLBP (stem-loop histone mRNA binding protein)
- RBBP7 (RB binding protein 7, chromatin remodeling factor)
- IRF3 (interferon regulatory factor 3)
- TUBB8 (tubulin beta 8 class VIII)
- UBE2E1 (ubiquitin conjugating enzyme E2 E1)
- NOAZFP (nucleolar atypical zinc finger)
- ZRANB2 (zinc finger RANBP2-type containing 2)
- RNASEH2A (ribonuclease H2 subunit A)
- MARK2 (microtubule affinity regulating kinase 2)
- MDH1 (malate dehydrogenase 1)
- LOC105378759
- ANKRD28 (ankyrin repeat domain 28)
- UBA2 (ubiquitin like modifier activating enzyme 2)
- DAZAP1 (DAZ associated protein 1)
- SCAF4 (SR-related CTD associated factor 4)
- HMGN5 (high mobility group nucleosome binding domain 5)
- MORF4L2 (mortality factor 4 like 2)
- SET (SET nuclear proto-oncogene)
- LSM14A (LSM14A mRNA processing body assembly factor)
- RPIA (ribose 5-phosphate isomerase A)
- STRN (striatin)
- RBM26 (RNA binding motif protein 26)
- USP7 (ubiquitin specific peptidase 7)
- MSH2 (mutS homolog 2)
- TOPBP1 (DNA topoisomerase II binding protein 1)
- ZWILCH (zwilch kinetochore protein)
- MORF4L1 (mortality factor 4 like 1)
- LAP3 (leucine aminopeptidase 3)
- HAT1 (histone acetyltransferase 1)
- TERF2 (telomeric repeat binding factor 2)
- SSNA1 (SS nuclear autoantigen 1)
- AAGAB (alpha and gamma adaptin binding protein)
- ELF1 (E74 like ETS transcription factor 1)
- DCK (deoxycytidine kinase)
- SAE1 (SUMO1 activating enzyme subunit 1)
- TIPE3 (TNF alpha induced protein 8 like 3)
- GMPS (guanosine monophosphate synthase)
- HSPH1 (heat shock protein family H (Hsp110) member 1)
- MAX (MYC associated transcriptional regulator X)
- MRFAP1 (Morf4 family associated protein 1)
- VRK1 (VRK serine/threonine kinase 1)
- MBNL1 (muscleblind like splicing regulator 1)
- HPRT1 (hypoxanthine phosphoribosyltransferase 1)
- PDS5A (PDS5 cohesin associated factor A)
- GEMIN8 (gem nuclear organelle associated protein 8)
- CPSF6 (cleavage and polyadenylation specific factor 6)
- PALS1 (protein associated with LIN7 1, MAGUK p55 family member)
- CFDP1 (chromatin remodeling protein CFDP1)
- MRM1 (mitochondrial rRNA methyltransferase 1)
- GNL1 (G protein nucleolar 1)

Lower abundance (98):
ACO2, ADA, AP2S1, ATF4, ATP11C, ATP6V0D1, BET1L, BUD13, C11orf68, CACUL1, CCDC134, CNN2, COG7, COMT, CYBRD1, DAD1, DDB2, DDOST, DHODH, DNAJC1, DNAJC13, DST, ECSIT, ELP3, EPDR1,
ESYT1, ESYT2, FIS1, FLNB, GAA, GANAB, GPX1, GUSB, HARS2, HESX1, HIP1R, ILK, ITPR1, KANK1, KDM4A, KRT73, L2HGDH, LOC105371745, LRPAP1, LYPLAL1, MCL1, MDN1, MOGS, MRPL17, MRPL18,
MRPL19, MRPL24, MRPL27, MRPL28, MRPL33, MRPL39, MRPL4, MRPL41, MRPL43, MRPL47, MRPL48, MRPL49, MRPL50, MRPS18A, MRPS18C, NDUFA6, NHLRC2, NUP42, PCYOX1L, PEX5, PLP2, POR, PSMB6, PTK7, PTPMT1,
RMDN3, SAR1B, SARM1, SCAMP2, SCOC, SEC24B, SEC63, SIM2, SLC25A4, SLC30A1, SLC39A10, SPTY2D1, SYNJ2BP, TAOK1, TBL2, TMEM109, TMEM223, TMEM65, TTN, UBXN6, VPREB3, VPS33A, ZNF566

Set: TK
cell line derived from blood (Klijn et al., Nat. Biotechnol., 2015)
Link: https://cellmodelpassports.sanger.ac.uk/passports/SIDM00323
